Organism: Drosophila melanogaster
Source: Gene Ontology annotations
Aspect: biological process
Evidence codes: IBA biological aspect of ancestor; IMP mutant phenotype; TAS traceable author statement

Genes annotated directly (5):
- HSPC300 (Haematopoietic stem/progenitor cell protein 300): involved in, IBA
- Naa80 (N(alpha)-acetyltransferase 80): involved in, IBA
- Abl (Abl tyrosine kinase): involved in, TAS PMID:12231351
- Src64B (Src oncogene at 64B): involved in, IMP PMID:11854310
- ssh (slingshot): involved in, IMP PMID:11832213

Further genes annotated to more specific terms (42):
Abp1, Arpc5, Atx2, Btk, Cdc42, CG31715, CG32066, CG4230, CG43737, CG6891, CG7423, CG9288, Cip4, conu, Cortactin, cpa, cpb, Cyfip, DAAM, dia, fliI, flr, gek, Gel, GMF,
IRSp53, Kank, LamC, mwh, nwk, p38b, PsGEF, qua, RhoGAP92B, sals, spoon, Svil, tmod, twf, Vrp1, WASp, Whamy

GO term: regulation of actin polymerization or depolymerization
Any process that modulates the frequency, rate or extent of the assembly or disassembly of actin filaments by the addition or removal of actin monomers from a filament.
Identifier: GO:0008064
Parent terms: is a regulation of actin filament length; is a regulation of actin filament organization
Regulates: regulates actin polymerization or depolymerization
Child terms with annotated genes: regulation of actin filament polymerization (43); regulation of actin filament depolymerization (11)
